Organism: Homo sapiens
Source: ChEA3 tissue library, prostate
Content: genes co-expressed with the factor in samples of this tissue

Co-expressed genes (300):
TSPAN10, WHAMMP3, CA5A, ABRAXAS1, CHST12, ZNF793, CACNA1A, NANOG, RPS6KA5, SLC35E3, ZNF665, C5AR2, MTO1, NIBAN3, TRIM72, ZNF554, RP11-286N22.8, ABCA9, ZNF101, ZNF19, RP11-307A17.2, ZNF506, ZNF382, SCIMP, TAF8,
LRRC57, ZNF347, ZNF891, ZNF611, KIR3DX1, FAM221A, KIAA2012, FRRS1L, RP11-308D16.2, AC156455.2, XKR4, IKZF3, FAM227A, ZNF774, ZNF713, ZNF345, SAG, SPN, MCF2L2, GTF2IP7, SCAND2P, HINFP, CHST6, ZFP14, KLHL6,
TSLIG3C, C4orf36, OLA1P3, RP5-1000K24.2, GABPB2, ALG11, CCDC30, ZBTB8B, TEX9, DCDC1, MAGI2, WTIP, AP4S1, GOLGA8R, ACOT11, HELB, PCDHA4, KIF6, TOGARAM2, ZNF333, SIGLEC10, RP11-10O17.1, RP11-586D19.1, C2orf92, KLRD1,
TTC7B, RP11-153M7.3, C12orf76, CTD-2554C21.2, CDKL5, USP49, ZNF445, SLC27A5, SSTR2, DPY19L2P2, ZNF154, SLC14A2, ZNF283, TRMT9B, CRYBB2P1, TRIM73, SEPTIN7P2, HLA-L, FCAR, ABCC9, AL023806.1, CACNG8, ZNF200, ZNF431, ZNF519,
TCAF2, ZNF850, ZNF470, LRRC74B, RP11-252A24.2, DRC8, DAPK2, ANKS4B, PPP2R2B, EPB41L4A, CYB5R5, ALG14, SLC7A14, RDH16, ARL10, TPTEP1, FAM153CP, ZC3H11D, SLFN12L, DNAL1, CTD-2245F17.3, ZNF785, CHFR, ZNF556, SYNE3,
ELMO1, LRCH3, HERC2P8, RAD51D, TPH2, RILPL2, ZNF8, PDE6A, RRN3P1, SLC4A8, ZSCAN5A, ZNF670-ZNF695, CCDC122, HERC2P5, NKAP, GTF2IRD2, DMAC2L, ZBTB25, USHBP1, PLA2G4C, KLF8, CCDC125, PTGES3L, HYKK, OPA3,
C2orf81, P2RX5-TAX1BP3, LRMDA, ASPA, CATSPERG, ACBD7, PEAK1, SLC24A4, PIGL, GLIPR1L2, ATCAY, ZNF483, DLEU1, KYNU, ZNF788P, C4BPB, MACROD2, ZNF26, SBF2, GADL1, TCF23, WHAMMP2, NPAP1, PARP15, ITK,
CAPS2, ZC3H12D, RP11-455G16.1, CSF2RA, SLC9A4, EYS, MYO15A, CTCFL, BCAS4, LAIR1, SPEF2, AGO3, ORC4, ZNF674, ODF2L, ZNF549, AC008132.13, FAM241A, TLCD2, DET1, HCAR1, RYR3, LINC00680, GALR1, CCDC32,
ZBTB8A, TMEM266, FAM228B, KCNE4, GYG2P1, GSG1, WDPCP, PPP5D1P, ANKLE1, TMEM45A, COL28A1, FAM47E, FGF13, ABCA6, MEFV, KCNJ5, PEX26, PRDM5, ZNF829, IL12RB1, ASB3, ZNF70, PGBD4, SHISA9, OPHN1,
SLC60A2, ZNF426, FAM153B, CTD-2311M21.2, CCR4, WDR31, CTC-281F24.3, SMAD2, RILPL1, NTRK3, MTRFR, HIF3A, ZNF568, RP5-1063M23.3, TMEM192, INO80C, ADGRE2, AC073065.3, RP11-726G1.1, TAC4, EFCAB6, ATP10B, RP11-111M22.2, C15orf40, CECR7,
MIPOL1, CDH8, L3MBTL1, RPAP2, GPALPP1, CYB5R4, CACNB4, ERVW-1, ZNF562, KLHL33, CCDC180, KIAA1328, ZNF527, PAAF1, ZNF280D, MYLK3, CATSPER2, AKR1B15, C5AR1, RP11-551L14.4, ZNF557, ORAI2, ZNF268, STK33, RASGRP3,
CEP112, ZNF844, ZDHHC15, AP1M1, ATP6V0A2, C8orf34, APOL4, PLEKHA5, ZNF493, HSD17B2, RP11-9J18.1, ZNF321P, KCNK6, GNRHR2, TMEM182, PGM5P2, ATXN3, RNF125, KPNA5, P2RX7, CLN5, SHC4, QPRT, ZNF675, ZNF773

Transcription factor: ZNF383 (zinc finger protein 383)
